# DNA replication preinitiation complex assembly

Organism: Gallus gallus
Source: Gene Ontology annotations
Aspect: biological process
Evidence codes: IEA electronic annotation

The aggregation, arrangement and bonding together of a set of components to form the DNA replication preinitiation complex, a protein-DNA complex that is assembled at DNA replication origins as part of initiation of DNA replication. The complex consists of proteins that initiate the DNA binding, melt the helix and enable helicase activity.

Genes annotated directly (1):
- CDT1 (chromatin licensing and DNA replication factor 1): involved in, IEA

Identifier: GO:0071163
Synonyms: DNA replication preinitiation complex formation; pre-IC complex assembly
Parent terms: is a cell cycle process; is a protein-DNA complex assembly; part of nuclear DNA replication
